# neurodevelopmental disorder with or without variable brain abnormalities; NEDBA

Organism: Homo sapiens
Source: GenCC gene-disease validity submissions

Genes (1):
- MAPK8IP3 (mitogen-activated protein kinase 8 interacting protein 3): strong (autosomal dominant, Ambry Genetics); definitive (autosomal dominant, ClinGen) PMID:28784610 PMID:29022597; strong (autosomal dominant, Illumina) PMID:28784610 PMID:30612693; strong (autosomal dominant, Labcorp Genetics (formerly Invitae)) PMID:25363768 PMID:28191890; 2 more

Identifier: MONDO:0032755
